GO term: sphingolipid C4-monooxygenase activity
Species: Bos taurus
Database: Gene Ontology annotations
Description: Catalysis of the reaction: a dihydroceramide + 2 Fe(II)-[cytochrome b5] + 2 H+ + O2 = a phytoceramide + 2 Fe(III)-[cytochrome b5] + H2O.
Identifier: GO:0102772
Parent terms: is a oxidoreductase activity, acting on paired donors, with incorporation or reduction of molecular oxygen, another compound as one donor, and incorporation of one atom of oxygen
Aspect: molecular function
Evidence codes: IEA electronic annotation; ISS sequence or structural similarity

Genes annotated directly (1):
- DEGS2 (delta 4-desaturase, sphingolipid 2): enables, IEA; ISS
